# PMC4581967 F1

Organism: Homo sapiens
Source: Enrichr library PFOCR Pathways 2023
Set type: genes read from a pathway figure of a published paper
Resource: https://pfocr.wikipathways.org/

Genes (10):
- C3 (complement C3)
- C4A (complement C4A (Chido/Rodgers blood group))
- C4B (complement C4B (Chido/Rodgers blood group))
- C5 (complement C5)
- C6 (complement C6)
- C7 (complement C7)
- CS (citrate synthase)
- MASP1 (MBL associated serine protease 1)
- MASP2 (MBL associated serine protease 2)
- TCN1 (transcobalamin 1)

Study: PMC4581967
